GO term: positive regulation of transcription of nucleolar large rRNA by RNA polymerase I
Species: Xenopus tropicalis
Database: Gene Ontology annotations
Description: Any process that activates or increases the frequency, rate or extent of transcription of nuclear large rRNA mediated by RNA polymerase I.
Identifier: GO:1901838
Synonyms: activation of transcription of nuclear rRNA large Pol I transcript; positive regulation of transcription of nuclear large rRNA transcript from RNA polymerase I promoter; positive regulation of transcription of nuclear rRNA large Pol I transcript; up regulation of transcription of nuclear large rRNA transcript from RNA polymerase I promoter; up regulation of transcription of nuclear rRNA large Pol I transcript; up-regulation of transcription of nuclear large rRNA transcript from RNA polymerase I promoter
Parent terms: is a positive regulation of transcription by RNA polymerase I; is a regulation of transcription of nucleolar large rRNA by RNA polymerase I
Regulates: positively regulates nucleolar large rRNA transcription by RNA polymerase I
Aspect: biological process
Evidence codes: IBA biological aspect of ancestor

Genes annotated directly (1):
- pwp1 (PWP1 homolog, endonuclein): involved in, IBA
